gonad development (GO:0008406)
Rattus norvegicus, miEAA, GO Annotations indirect mature

microRNAs (1):
rno-miR-1-3p
